extracellular exosome assembly
Macaca mulatta, Gene Ontology annotations

The aggregation, arrangement and bonding together of a set of components to form an extracellular vesicular exosome, a membrane-bounded vesicle that is released into the extracellular region by fusion of the limiting endosomal membrane of a multivesicular body with the plasma membrane. Exosomes are defined by their size, which generally ranges from 30 nm to 100 nm.

Identifier: GO:0071971
Synonyms: extracellular vesicular exosome assembly
Parent terms: is a vesicle organization; is a organelle assembly; part of extracellular exosome biogenesis
Aspect: biological process
Evidence codes: IEA electronic annotation

Genes annotated directly (1):
- CD34 (CD34 molecule): involved in, IEA
